Set: HUPT4 PANCREAS TenPx41
Species: Homo sapiens
Database: Enrichr library CCLE Proteomics 2020
Set type: proteins with high abundance in a cell line or tissue by mass spectrometry
Resource: https://portals.broadinstitute.org/ccle

Genes (263):
ACAA1, ADCK5, ADGRF1, AGR2, ANKLE2, ANKRD26, ANXA3, AP1G2, ARFIP2, ARFRP1, ARHGEF5, ASCC1, ATP2A2, ATP8B2, B4GALNT2, B4GALT5, BCCIP, BCL9, BICDL2, C12orf43, CAPS, CCBE1, CCDC141, CCNDBP1, CCT2,
CCT5, CCT6A, CCT8, CD276, CD46, CDC50B, CDH1, CDS1, CKMT2, CLINT1, CNKSR1, CNOT8, COG4, CORO2A, CPPED1, CST6, CTDSPL, CTNND1, CXCL5, CXCL6, CYB561, CYB5B, CYBA, DCAF15, DDR1,
DDX54, DDX55, DGKK, DHRS9, DIABLO, DPYSL5, EHBP1L1, EIF2A, ELF3, ENPEP, EPHA1, EPPK1, ERAL1, ERMP1, ERP29, ERP44, ESRP1, EVPL, EYA3, F11R, FAM135A, FAM3C, FAR1, FBRSL1, FBXO42,
FDFT1, FOXC1, FRMPD1, GCC2, GINS1, GNA15, GOLGA3, GOLGA4, GOLPH3L, GORASP1, GOSR1, GPR107, GRHL1, HACL1, HJURP, HOOK1, HOOK2, HPS6, HSP90B1, HSPA5, HYOU1, INTS2, IRF6, ITGA6, ITGB4,
ITGB6, JAG2, JPH1, KDF1, KLHL4, KPNA1, KPNA5, KRT72, LAMA3, LAMB3, LGALS3BP, LRTM3, MARK2, MASP1, MED6, MEIS1, MEST, MINDY1, MINDY2, MKS1, MMAB, MPP3, MRPL51, MTA2, MTCP1,
MUC4, MUS81, MVK, MYO5C, NCBP2, NCF2, NECTIN1, NECTIN4, NIFK, NOL12, NOP53, NSA2, OGT, OLAH, ORMDL2, OTUD7B, PABPC1L, PADI1, PANX1, PCDH1, PCMTD1, PCNX1, PCP4, PCSK5, PCSK9,
PDZK1, PEX5L, PGAM5, PHACTR3, PHF11, PIGH, PKHD1L1, PLAAT3, PLAT, PLCH1, PLK2, PLXNA1, PLXNB2, PPP1R14C, PPP2R1B, PRC1, PRSS8, PTPN13, PTPN3, PTPRB, PWP1, RAB14, RAB18, RAB20, RAB35,
RAB3A, RABGAP1, RAD50, RARRES1, RCE1, RELN, RMDN3, RNF145, RPS10P5, RREB1, RSBN1L, RSL24D1, RUVBL2, SAA1, SAA2, SACK1B, SART3, SCAMP2, SCLT1, SDC1, SERPINB5, SFT2D2, SHCBP1, SIGIRR, SLC25A52,
SLC29A2, SLC35G2, SLC50A1, SLC7A1, SLIT1, SLIT3, SPINT1, SPOCK1, SPON1, SPOUT1, SQLE, SREBF2, SURF6, SYNGR1, TAOK3, TBCC, THBS1, TIAM2, TICRR, TIMELESS, TIPIN, TJP2, TMBIM6, TMCC2, TMCC3,
TMEM63A, TMEM87A, TMF1, TMX2, TNFAIP2, TOGARAM1, TOM1L1, TRIM29, TSPAN1, TSPAN14, TTI1, TYSND1, UACA, UNG, VAMP3, VAMP8, VCP, VGLL1, VILL, VPS37B, VRK2, VSIG10, VSIG2, VWDE, XRCC4,
YIPF3, YIPF4, YY1AP1, ZCCHC8, ZDHHC3, ZDHHC5, ZDHHC7, ZFYVE28, ZNF121, ZNF35, ZNF532, ZNF536, ZNF592
